histidine-tRNA ligase activity
Rattus norvegicus, Gene Ontology annotations

Catalysis of the reaction: ATP + L-histidine + tRNA(His) = AMP + diphosphate + L-histidyl-tRNA(His).

Identifier: GO:0004821
Synonyms: histidyl-tRNA synthetase activity
Parent terms: is a aminoacyl-tRNA ligase activity
Aspect: molecular function
Evidence codes: IBA biological aspect of ancestor; IEA electronic annotation; ISO sequence orthology

Genes annotated directly (4):
- ENSRNOG00000064147: enables, IEA; IBA
- Hars1 (histidyl-tRNA synthetase 1): enables, IEA; IBA; ISO
- Hars2 (histidyl-tRNA synthetase 2, mitochondrial): enables, IEA; IBA; ISO
- Zmat2 (zinc finger, matrin type 2): enables, IEA
